# HOPS complex

Organism: Caenorhabditis elegans
Source: Gene Ontology annotations
Aspect: cellular component
Evidence codes: IBA biological aspect of ancestor; ISS sequence or structural similarity; NAS non-traceable author statement

A multimeric protein complex that associates with the vacuolar membrane, late endosomal (multivesicular body) and lysosomal membranes. HOPS is a tethering complex involved in vesicle fusion.

Genes annotated directly (6):
- vps-18 (Vacuolar protein sorting-associated protein 18 homolog): part of, NAS PMID:24501423; IBA; ISS PMID:24501423
- vps-11 (Vacuolar protein sorting-associated protein 11 homolog): part of, NAS PMID:24501423; IBA; ISS PMID:24501423
- vps-41 (Vacuolar protein sorting-associated protein 41 homolog): part of, NAS PMID:24501423; ISS; IBA; ISS PMID:24501423
- vps-33.1 (Vacuolar protein sorting-associated protein 33A): part of, NAS PMID:24501423; ISS PMID:24501423
- vps-39 (CNH domain-containing protein;Vacuolar protein sorting-associated protein 39 homolog): part of, NAS PMID:24501423; ISS PMID:24501423
- vps-16 (Vacuolar protein sorting-associated protein 16 homolog): part of, NAS PMID:24501423; IBA; ISS PMID:24501423

Identifier: GO:0030897
Parent terms: is a membrane protein complex; is a vesicle tethering complex
Child terms with annotated genes: vacuolar HOPS complex (1)
